# oxidoreductase activity, acting on the CH-CH group of donors, NAD or NADP as acceptor

Organism: Candida dubliniensis CD36
Source: Gene Ontology annotations
Aspect: molecular function
Evidence codes: IEA electronic annotation

Catalysis of an oxidation-reduction (redox) reaction in which a CH-CH group acts as a hydrogen or electron donor and reduces NAD or NADP.

Genes annotated directly: enables, IEA (4):
- CD36_19630 (uncharacterized protein)
- CD36_46170 (uncharacterized protein)
- ERG24 (delta(14)-sterol reductase)
- ERG4 (delta(24(24(1)))-sterol reductase)

Further genes annotated to more specific terms (2):
- CD36_02120 (uncharacterized protein)
- FAS1 (tetrafunctional fatty acid synthase subunit)

Identifier: GO:0016628
Parent terms: is a oxidoreductase activity, acting on the CH-CH group of donors
Child terms with annotated genes: 2,4-dienoyl-CoA reductase (NADPH) activity (1); enoyl-[acyl-carrier-protein] reductase [NAD(P)H] activity (1)
